# TMEM48

Organism: Homo sapiens
Source: Enrichr library BioPlex 2017
Set type: proteins that physically interact with the named protein or belong to its complex
Resource: http://bioplex.hms.harvard.edu/

Genes (16):
IPPK, SLC39A4, DPEP1, TSPAN5, UPK1A, ZNRF4, CLCA2, SLC7A1, APLNR, IL27RA, TNFRSF8, GDPD5, LRRTM1, GNAI3, ERGIC3, C3AR1
